Pathway: S phase pathway
Species: Rattus norvegicus
Database: Rat Genome Database Pathway Ontology annotations
Description: The series of events underlying duplication of the hereditary material of the cell, forming two copies of each chromosome.
Identifier: PW:0000089
Parent terms: part of cell cycle pathway, mitotic
Evidence codes: IEA electronic annotation

Genes annotated directly (2):
- Ccnd1 (cyclin D1): IEA
- Cdk4 (cyclin-dependent kinase 4): IEA
